Thermofilum sp. ex4484_79: curated Gene Ontology annotations
Source: UniProt-GOA
Evidence codes: EXP inferred from experiment

D-lyxose ketol-isomerase activity (molecular function, GO:0047828)
- B6U94_07925 (D-lyxose ketol-isomerase): enables, EXP PMID:34422783
